Relations of Saccharomyces cerevisiae ATG5 in curated interaction databases, through Pathway Commons

ATG5 interacts with ATG12 (IntAct/BioGRID) [PMID 9759731, 10406794, 10688190, 11139573, 11149920, 11283351 and 4 more]; ATG3 (BioGRID) [PMID 17986448]; CCR4 (BioGRID) [PMID 29158339]; NAB2 (BioGRID) [PMID 19840948]; SSA1 (IntAct) [PMID 19536198]; UGP1 (IntAct) [PMID 11805837].
ATG5 is in a complex with ATG12 (IntAct) [PMID 14681455, 20056399].